# negative regulation of leukocyte activation

Organism: Macaca mulatta
Source: Gene Ontology annotations
Aspect: biological process
Evidence codes: IEA electronic annotation; ISS sequence or structural similarity

Any process that stops, prevents, or reduces the frequency, rate, or extent of leukocyte activation.

Genes annotated directly (2):
- CD200 (CD200 molecule): involved in, IEA
- GPER1 (G protein-coupled estrogen receptor 1): involved in, IEA; ISS

Further genes annotated to more specific terms (115):
- CTSG (cathepsin G)
- SOCS5 (suppressor of cytokine signaling 5)
- FN1 (fibronectin 1)
- PRNP (prion protein)
- BPI (bactericidal permeability increasing protein)
- CD33 (CD33 molecule)
- LAG3 (lymphocyte activating 3)
- PDCD1 (programmed cell death 1)
- DAPL1 (death associated protein like 1)
- FYN (FYN proto-oncogene, Src family tyrosine kinase)
- BMP4 (bone morphogenetic protein 4)
- LOC100427967 (galectin-9)
- TNFRSF21 (TNF receptor superfamily member 21)
- FGR (FGR proto-oncogene, Src family tyrosine kinase)
- CBL (Cbl proto-oncogene)
- ZC3H8 (zinc finger CCCH-type containing 8)
- SRC (SRC proto-oncogene, non-receptor tyrosine kinase)
- IFNL1 (interferon lambda 1)
- SOCS1 (suppressor of cytokine signaling 1)
- MDK (midkine)
- CTLA4 (cytotoxic T-lymphocyte associated protein 4)
- SYT11 (synaptotagmin 11)
- SAMSN1 (SAM domain, SH3 domain and nuclear localization signals 1)
- ASCL2 (achaete-scute family bHLH transcription factor 2)
- DLG5 (discs large MAGUK scaffold protein 5)
- TNFAIP3 (TNF alpha induced protein 3)
- PTPN11 (protein tyrosine phosphatase non-receptor type 11)
- CD300LF (CD300 molecule like family member f)
- CBLB (Cbl proto-oncogene B)
- MAMU-E (major histocompatibility complex, class I, E)
- F7DYX8
- CLEC12A (C-type lectin domain family 12 member A)
- TMEM131L (transmembrane 131 like)
- PIBF1 (progesterone immunomodulatory binding factor 1)
- IRF1 (interferon regulatory factor 1)
- TNFRSF14 (TNF receptor superfamily member 14)
- LGALS3 (galectin 3)
- IL4I1 (interleukin 4 induced 1)
- STAT5A (signal transducer and activator of transcription 5A)
- SFRP1 (secreted frizzled related protein 1)
- SOX11 (SRY-box transcription factor 11)
- GPNMB (glycoprotein nmb)
- PLA2G2D (phospholipase A2 group IID)
- LAX1 (lymphocyte transmembrane adaptor 1)
- PTPN22 (protein tyrosine phosphatase non-receptor type 22)
- PLA2G2F (phospholipase A2 group IIF)
- FAM76B (family with sequence similarity 76 member B)
- SMAD7 (SMAD family member 7)
- RC3H1 (ring finger and CCCH-type domains 1)
- ARG1 (arginase 1)
- ANXA1 (annexin A1)
- ARG2 (arginase 2)
- RC3H2 (ring finger and CCCH-type domains 2)
- CD84 (CD84 molecule)
- TIGIT (T cell immunoreceptor with Ig and ITIM domains)
- TWSG1 (twisted gastrulation BMP signaling modulator 1)
- IHH (Indian hedgehog signaling molecule)
- NR1D1 (nuclear receptor subfamily 1 group D member 1)
- ZBTB7B (zinc finger and BTB domain containing 7B)
- GRN (granulin precursor)
- PARP3 (poly(ADP-ribose) polymerase family member 3)
- CBFB (core-binding factor subunit beta)
- CRTAM (cytotoxic and regulatory T cell molecule)
- CLNK (cytokine dependent hematopoietic cell linker)
- SDC4 (syndecan 4)
- CSK (C-terminal Src kinase)
- TNFRSF13B (TNF receptor superfamily member 13B)
- CD69 (CD69 molecule)
- TBX21 (T-box transcription factor 21)
- A0A1D5QGH4
- RUNX3 (RUNX family transcription factor 3)
- FGL1 (fibrinogen like 1)
- PLA2G2A (phospholipase A2 group IIA)
- VSIG4 (V-set and immunoglobulin domain containing 4)
- IFNB1 (interferon beta 1)
- TAFA3 (TAFA chemokine like family member 3)
- HFE (homeostatic iron regulator)
- PDCD1LG2 (programmed cell death 1 ligand 2)
- LAPTM5 (lysosomal protein transmembrane 5)
- ZC3H12A (zinc finger CCCH-type containing 12A)
- ENPP3 (ectonucleotide pyrophosphatase/phosphodiesterase 3)
- CEBPB (CCAAT enhancer binding protein beta)
- BANK1 (B cell scaffold protein with ankyrin repeats 1)
- LRFN5 (leucine rich repeat and fibronectin type III domain containing 5)
- ILDR2 (immunoglobulin like domain containing receptor 2)
- FOXP3 (forkhead box P3)
- NR1H3 (nuclear receptor subfamily 1 group H member 3)
- HAVCR2 (hepatitis A virus cellular receptor 2)
- PLA2G5 (phospholipase A2 group V)
- TIPE2 (TNF alpha induced protein 8 like 2)
- LDLR (low density lipoprotein receptor)
- LOC106993942 (galectin-9B)
- drb1
- LOXL3 (lysyl oxidase like 3)
- FER (FER tyrosine kinase)
- TYROBP (transmembrane immune signaling adaptor TYROBP)
- GLI3 (GLI family zinc finger 3)
- CD274 (CD274 molecule)
- PTPN6 (protein tyrosine phosphatase non-receptor type 6)
- ATM (ATM serine/threonine kinase)
- CST7 (cystatin F)
- LILRB1 (leukocyte immunoglobulin like receptor B1)
- IL10 (interleukin 10)
- PRKAR1A (protein kinase cAMP-dependent type I regulatory subunit alpha)
- BTLA (B and T lymphocyte associated)
- UFL1 (UFM1 specific ligase 1)
- PAG1 (phosphoprotein membrane anchor with glycosphingolipid microdomains 1)
- CD300A (CD300a molecule)
- TARM1 (T cell-interacting, activating receptor on myeloid cells 1)
- VSIR (V-set immunoregulatory receptor)
- GLMN (glomulin, FKBP associated protein)
- IL2 (interleukin 2)
- VTCN1 (V-set domain containing T cell activation inhibitor 1)
- A0A5F8AGB5
- FOXJ1 (forkhead box J1)

Identifier: GO:0002695
Synonyms: down regulation of leukocyte activation; down-regulation of leukocyte activation; downregulation of leukocyte activation; negative regulation of immune cell activation; negative regulation of leucocyte activation
Parent terms: is a negative regulation of immune system process; is a regulation of leukocyte activation; is a negative regulation of cell activation
Regulates: negatively regulates leukocyte activation
Child terms with annotated genes: negative regulation of myeloid dendritic cell activation (1); negative regulation of mast cell activation (6); negative regulation of macrophage activation (12); negative regulation of lymphocyte activation (97); negative regulation of monocyte activation (2); negative regulation of neutrophil activation (6); negative regulation of eosinophil activation (1)
